Organism: Homo sapiens
Source: GeneSigDB
Tissue: Prostate
Study organism: Human
Platform: affy_U133Plus2
Source paper: PMID 19489030, SuppTable61

Genes (33):
AKR1B10, AKR1C1, DIMT1, DNAJB4, F2RL2, FST, GCLC, GK, GLA, GLS, IL33, ITGA2, JDP2, MEIS1, MYLK, NAV3, NECTIN3, NOP16, NUPR1, OSGIN2, PCDH9, PPIF, PPP1R15A, PTP4A1, RIT1,
SAT1, SERPINE1, SQSTM1, TM4SF1, TMEM158, TRPC4, UBASH3B, WDR26

Signature: Prostate_Chambers09_42genes
SUPP. TABLE VI. A list of probes altered in primary stromal cells after 15?M sulforaphane (SF) treatment over 24 h (42 probes). The probes have been sorted into functional groups according to the gene ontology database.  When a probe has more than one function it has been placed in the category that it is most widely known for.  Fold change shown represents the mean gene expression ratio calculated using the PM-only model on normalised arrays in dChip between stromal cells treated with SF and cells treated with equal amounts of vehicle DMSO. Positive values represent up-regulation and negative values represent down-regulation following SF treatment.
